cellular response to prostaglandin E stimulus (GO:0071380)
Mus musculus, miEAA, GO Annotations mature

microRNAs (1):
mmu-miR-505-5p
